Organism: Gallus gallus
Source: miRDB v6.0
Method: targets predicted by MirTarget, scored from 50 to 100; a score above 80 is most likely real

Predicted targets, score 80 to 90 (99):
ABAT, ACBD3, AFDN, AFF4, ANP32A, ANTXR2, AOX2, AP3M1, ARHGAP6, ARID4A, ARVCF, ATP6V1E1, BMP3, BNC2, BRPF3, BTG2, CDYL, CELF3, CERT1, CHD1, CHGB, CLOCK, COL12A1, CPLX2, DCX,
DHRS3, E2F3, EDEM3, EFCAB7, EPS15, FBXO41, FGD6, GALNT7, GAS1, GCG, GMFB, GORASP2, GPR155, GPR22, H3C34, HNF1A, HSBP1, IGF2BP3, ITGA8, JADE2, JMJD1C, KLHL26, KRT80, LFNG, LHX2,
LOC418423, LRRC75A, LRSAM1, MLLT3, MTMR2, MXRA5, OXSR1, PDK4, PIPOX, PNRC2, PPFIA1, PPP1R14D, PRDM11, PSMG4, PYGB, RAB21, RAI2, RANBP10, RANGAP1, RELN, RIPOR1, RNF34, SCML2, SDCCAG8, SH3BGRL,
SLC46A1, SLC4A7, SMTNL2, SNTG1, SSPN, SYT13, TBL1XR1, TCF7, TGM2, THAP5, TMEM164, TMPRSS3, TOB2, TPD52, TPPP, TRAF6, TRAF7, UBAP1, UHRF2, UNC5D, WDR33, XRN1, ZHX3, ZNF644

Predicted targets, score 90 to 100 (53):
ABR, ACAT2, ACOT6, AKAP6, AMER1, AP1S2, APCDD1L, ARHGAP36, ATP2B4, CASP2, CDK6, CNEP1R1, DLL1, E2F5, EIF4G1, ELK4, EML5, ERC1, FAM76A, FGFRL1, FOXN2, GABRA3, HPS3, KIAA1217, LEF1,
LGR4, LOC427973, LRP1B, LYPD6, MGAT4A, MPP2, MYRIP, NAV3, NOTCH2, NPR3, PDGFRA, PKP4, PRRG3, PTER, PTPN3, RTN4RL1, SCAMP4, SCMH1, SOGA1, SORCS3, STRN3, TAPBPL, TM9SF3, TMSB15B, TRPC5,
UBP1, USP24, WASF1

Transcript models since retired from RefSeq, score 80 or more (84):
XM_015293609, XM_015276136, XM_015293332, XM_015290677, XM_015275285, XM_015290668, XM_015296211, XM_015278844, XM_015293610, XM_015282030, XM_004944797, XM_015291426, XM_015291525, XM_015299621, XM_015277715, XM_415932, XM_015276135, XM_015281996, XM_015286758, XM_015290680, XM_015278535, XM_015293116, XM_015286879, XM_015277054, XM_015299623,
XM_414501, XM_015290295, XM_015286786, XM_015289871, XM_015290672, XM_015282830, XM_015291093, XM_015278687, XM_015299624, XM_015288813, XM_015290669, XM_015290670, XM_015293213, XM_015281790, XM_015293608, XM_015277444, XM_015294000, XM_421281, XM_015289639, XM_015282432, XM_015281719, XM_004940780, XM_004935074, XM_015290678, XM_015299096,
XM_419584, XM_015281895, XM_004937931, XM_015290673, XM_015276137, XM_015278538, XM_015289410, XM_015278895, XM_015290671, XM_015282028, XM_015278775, XM_015284736, XM_015282033, XM_015291427, XM_015290674, XM_015290666, XM_015278728, XM_015292274, XM_015290681, XM_015291124, XM_015278293, XM_015278073, XM_015284737, XM_015286800, XM_004944798,
XM_015290667, XM_015286793, XM_015280725, XM_004935478, XM_004936503, XM_015299625, XM_015289870, XM_015299618, XM_015290684

microRNA: gga-miR-34a-5p
